non-syndromic X-linked intellectual disability 99
Xenopus laevis, Alliance of Genome Resources disease annotations

A non-syndromic X-linked intellectual disability characterized by developmental delay, hypotonia, and variable behavioral abnormalities that has material basis in hemizygous mutation in the USP9X gene on chromosome Xp11.4.

Identifier: DOID:0112026
Synonyms: MRX99; XLID99; X-linked intellectual developmental disorder 99; X-linked intellectual disability 99; X-linked mental retardation 99
Parent terms: is a non-syndromic X-linked intellectual disability; is a X-linked recessive disease
Evidence codes: IEA electronic annotation

Associated genes (2):
- usp9x.S (ubiquitin specific peptidase 9 X-linked S homeolog): implicated via orthology, IEA based on USP9X (Hsa)
- usp9x.L (ubiquitin specific peptidase 9 X-linked L homeolog): implicated via orthology, IEA based on USP9X (Hsa)
